RFX6 (regulatory factor X6)
Homo sapiens, ChEA3 tissue library, cervix

Content: genes co-expressed with the factor in samples of this tissue

Co-expressed genes (300):
OR5P3, OR5P2, RP11-811I15.1, RP11-30M20.1, RP6-191P20.3, GPRC6A, AC009310.1, SYCE1, OR5P4P, OR5P1P, GBX1, RP11-44N12.4, RP11-589C21.2, AP000350.6, SUMO2P2, MTATP6P15, KRT81, RP11-780M14.1, MTND2P26, MTCO2P15, LHX5, HEPHL1, RP11-5A11.2, MTCO1P15, MTCO3P15,
OR6V1, RP11-5A11.1, RP11-690D19.4, MRPL57P7, PSG3, OR6L1P, MTRF1LP2, PSG5, VOPP1, CCK, PSG7, RP11-528A10.2, PSG1, TCHHL1, RP11-87N3.6, RP1-305G21.1, VGLL1, PSG11, APLN, TDRD9, AC073387.2, RP11-144O23.22, RP11-601H16.1, KB-1205A7.1, EIF1AXP2,
UBBP5, ZFYVE9P2, KB-1562D12.2, AC069282.6, BOLA3P1, SLC16A2, AC105402.2, VTA1P2, PSG6, ZNF444P1, SLC2A2, RP11-44N17.1, TEX13B, DYNC2H1, PSMC1P10, PSG9, KB-1517D11.2, MTND6P7, RPL5P13, TMEM123, KB-1562D12.3, RD3L, ATP5MC1P5, TAS2R39, CNBD1,
HMGN2P10, NIPSNAP2, WTAPP1, KCNS2, ANKRD30BL, NMNAT2, MYBPHL, RP11-1082L8.1, GALNT18, FREM3, RPL39P31, RP11-528A10.1, INHBB, EGFR, KRT14, RAB19, ADAMTS16, MUSK, CEACAMP8, TNS3, PSG4, DISP3, AP000619.5, PRR30, PSMA2P2,
SERPINE1, GALNT12, RP11-641C17.4, CEACAMP7, PKD1L1, RPS12P5, DLG1, RP11-737F10.1, KB-1269D1.8, OR4F15, BBOX1, CEACAMP10, MRPS33P4, GAPDHP36, RP11-708H21.1, KLF7P1, KCNS1, RP11-395A23.1, AC074367.1, OR10V1, AF196972.3, AC009961.5, ZNRF2P3, SLCO6A1, ASB2,
PRIMA1, RUNX2, RP11-34P13.15, OR10A6, RP11-489M13.3, AC006026.12, AC114812.10, GYPB, MTCO1P19, YBX1P8, RP11-811O14.1, TMEM256P2, CTC-518B2.8, KLK5, PRB3, AC003958.1, KRT41P, RP11-615I2.3, OR12D3, MEI1, RP11-54I5.1, DLK2, RP11-678L1.1, SMC1B, GPRIN1,
UGT1A4, INSM2, BIRC2, RASGRF1, TXNDC8, RP11-657G5.2, UGT1A3, DPY19L2P1, AXL, IRX4, KRT16P6, CAB39, AC096664.2, NLRP10, GNAO1, BNIP3P38, CRYBA2, KCNB2, CHM, RP11-673D15.7, WNT10A, PAK6, RP11-554D14.3, MKRN5P, TCAM1P,
MTND1P36, AMOTL1, RPL17P11, LSM3P4, OSBPL9P4, EDN1, RP11-10E6.1, RP11-758N13.3, KCNS3, RP11-491H9.4, NFU1P2, VCX2, DNAJB3P, PLA2G2F, MTCO1P6, NOP56P2, RP11-298A10.1, AC114812.5, AL590763.16, RP4-761I2.5, OR2A7, CXADRP2, FRMD6, GRID2IP, CCT6A,
SHOC1, RP11-986E7.2, ANXA8L1, TRBV12-4, DDX3P1, MTND6P19, RP11-299L17.1, BSNDP1, SYCP2, KDM5C, DLC1, UGT1A5, SLC9C1, NIBAN1, NETO2, RBM17P2, RP11-443F16.1, SDK1, RP1-138B7.4, INA, RP11-467D10.2, STK3, GFI1, THEM5, PKNOX2,
ALK, KRTAP21-4P, SAMD9, CHCHD2, ADORA2BP1, KLK8, HSPE1P28, OR9A2, CSH2, KIAA1549L, THAP12P5, KRT9, PDP1, CYP4F10P, RP3-425C14.7, RP11-14J16.1, RP11-136F16.2, MAGOH3P, MTCL2, RPL35AP3, CTAGE8, GRHL2, RP11-315D13.1, LYPD1, TES,
OTOP3, MRPL57P8, CAPN1, TAS2R40, PYGL, PDZD2, AC139103.1, FGD3, JAG2, KRT34, MARCHF4, CIBAR2, PCLO, PRB4, POM121L7P, SACK1B, DNAH11, CRACDL, ARFGEF1, MAG, AF131215.1, FCHSD2, KCNK10, PCED1CP, SCGB1A1,
OR5E1P, SMURF2, RP4-560B9.6, HRNR, NTF4, TRIM6, KRT16P2, ESRP1, AC003989.3, FAM20C, AC007000.10, RPL19P14, TUBA3C, RP11-814E24.3, SOX15, IKZF2, EIF1P7, DEK, TVP23CP1, EYA2, C1QTNF4, YBX1P7, CRACR2A, GAPDHP55, TNPO1P3
